GO term: beta-N-acetylglucosaminylglycopeptide beta-1,4-galactosyltransferase activity
Species: Xenopus laevis
Database: Gene Ontology annotations
Description: Catalysis of the reaction: UDP-galactose + N-acetyl-beta-D-glucosaminylglycopeptide = UDP + beta-D-galactosyl-(1->4)-N-acetyl-beta-D-glucosaminylglycopeptide.
Identifier: GO:0003831
Parent terms: is a UDP-galactosyltransferase activity
Aspect: molecular function
Evidence codes: IEA electronic annotation

Genes annotated directly (2):
- b4galt3.S (beta-1,4-galactosyltransferase 3 S homeolog): enables, IEA
- b4galt3.L (beta-1,4-galactosyltransferase 3 L homeolog): enables, IEA
